positive regulation of neurotransmitter secretion
Homo sapiens, Harmonizome dataset GO Biological Process Annotations 2015

Any process that activates or increases the frequency, rate or extent of the regulated release of a neurotransmitter. (Gene Ontology, GO_0001956)

Link: http://amigo.geneontology.org/amigo/term/GO:0001956
Set type: biological process

Genes (11):
GPER1 STX1B DTNBP1 UNC13B UNC13A STX1A SNCA NLGN1 RAB3GAP1 SPHK1 TACR2
